Organism: Danio rerio
Source: Gene Ontology annotations
Aspect: biological process
Evidence codes: IBA biological aspect of ancestor; IEA electronic annotation

Genes annotated directly (4):
- si:dkey-240k8.1: involved in, IEA
- fip1l1b (factor interacting with PAPOLA and CPSF1b): involved in, IBA
- si:dkey-240k8.2: involved in, IEA
- slbp (stem-loop histone mRNA binding protein): involved in, IBA

GO term: mRNA 3'-end processing by stem-loop binding and cleavage
Any mRNA 3'-end processing that involves the binding to and cleavage of a stem-loop structure. For example, histone mRNAs contain a highly conserved stem-loop sequence at the 3' end of the mRNA with a 6 base pairs (bp) stem and a 4-nt loop. The mRNA is cleaved between these two elements, after the fourth or fifth nucleotide, which is typically an adenosine.
Identifier: GO:0006398
Parent terms: is a histone mRNA metabolic process; is a mRNA 3'-end processing
